# abnormal ectoplacental cone morphology

Organism: Mus musculus (genes given as human orthologs)
Source: Harmonizome dataset MPO Gene-Phenotype Associations
Set type: phenotype
Association: gene-phenotype associations from phenotyping studies of knockout mice
Measurement: association by various assays depending on phenotype

any structural anomaly of the thickened trophoblast of the blastocyst in rodents that becomes the fetal portion of the placenta (Mammalian Phenotype Ontology, MP_0005032)

Genes (34):
CXXC1 PPP1R8 HAND1 FBXL5 GNPNAT1 TFDP1 BPTF MAP2K1 NODAL ERF PNPLA6 TBXT SMAD4 CHM TSIX TERF1 POU2F1 AURKB DNMT3L RANGAP1 NF2 HEMK2 ATAD3A RTEL1 SOX2
CR1L TFAP2C SMAD2 DHX9 ETS2 THBD LAMA1 MAPK1 MTOR

Link: http://www.informatics.jax.org/searches/Phat.cgi?id=MP:0005032
